Organism: Homo sapiens
Source: ChEA3 tissue library, breast
Content: genes co-expressed with the factor in samples of this tissue

Co-expressed genes (300):
DTX4, PRSS8, CLDN4, TMEM125, ATP6V1B1, PRSS22, TMEM63A, SLC4A11, PILRB, MLPH, BICDL2, NECTIN4, HDHD3, RGL2, MUC1, CLK2, FAM3D, BCL3, PPOX, PLEKHA7, AFDN, RBPMS, TACSTD2, EFNA1, PROM2,
ZG16B, GOLGA8A, DCAF8, ZNF862, THNSL2, CITED4, ZMIZ2, GIGYF1, VWA1, SLC28A3, INTS3, TTC9, GPCPD1, TJP3, CLDN7, CAMSAP3, ZSWIM4, CISH, FHIP2B, ZNF692, ZBTB7B, RHBDF1, SLC25A29, STK36, EPB41L1,
NAIP, VTCN1, DUSP8, GRHL1, SLC5A6, METTL25B, CFAP44, FAHD2CP, ARVCF, CNKSR1, MYO5B, CXCL16, THBS3, GABBR1, EPS8L2, BSPRY, CEACAM1, YJU2B, TTLL3, KAZN, AP1G2, PCGF3, IRF2BP2, FOXI1, RORC,
ANKRD10, AKAP17A, CRACR2B, PLEKHA6, KRT23, ARHGAP8, SCNN1A, EPS8L1, NR2F6, ENGASE, NCCRP1, AGAP6, NR4A1, UPK3BL1, SRRM2, ZNF444, ARHGEF10L, AC234582.1, NHSL3, PI3, PADI2, KHDC4, OCLN, RP11-496H1.1, ANKRD36C,
FUT2, D2HGDH, KLK6, EYA2, SLC34A2, AUTS2, TIA1, AC093838.4, AC073410.1, MYO6, PACS2, ATG4B, IKBKB, PPP1R9A, ZNF83, RP11-216N14.7, RARRES1, MTUS1, ZNF767P, TMC4, NPIPA1, SAMD12, TRIB1, PIM3, CASZ1,
PROM1, ARHGEF11, ABHD11, SLC12A7, BBC3, TMEM8B, CCT4P1, AHSA2P, RHOV, PLPP2, KIAA1217, ARHGEF38, RP11-65B7.2, FASTK, FOXD4L6, ARHGEF2, KCNN4, MYH14, AZGP1, TRPM4, PNMA3, ROGDI, ARHGAP27, REPIN1, VEGFA,
TMPRSS2, ZNF648, CDC42BPG, ATP6V1C2, TC2N, APBB3, RP11-123J14.1, AGAP4, GBA2, SGSM2, NFIB, KRT15, TNFAIP2, PLEKHS1, LGALS8, ZNF316, PICK1, RHPN2, ZNF710, GS1-115G20.2, SYNE4, ARHGEF16, NOXA1, TMPRSS3, IL34,
SOX4, MAST2, CHKA, SPINT1, RNF39, ATF3, RP3-419C19.2, RP11-15D14.2, SYT17, RAB25, HMGB1P46, PHKBP2, WASH7P, RP11-511B23.4, SYNGR1, TRIM11, RP11-529G21.3, PGAM3P, RFNG, POLL, CTC-498M16.3, ZNF213, NXPE2P1, RP4-590F24.1, LMF1,
GRB7, PHC1, SETP7, OR5B17, LYNX1, RP11-536C10.21, MMP23B, TRAF4, COBL, SERPINA3, WFDC2, PWWP2B, RPL36P19, SLC44A4, ACADVL, FAAH, RBM6, C1orf159, WASH2P, DLG3, RNPEPL1, GAPDHP24, HEPACAM2, CPT1B, YPEL3,
TRIM17, RP11-252O18.3, TAFAZZIN, FCSK, URGCP, CCL28, IRX5, FO538757.1, WBP1, RPL36AP55, RPS27P14, SCGB1D1, FAM157A, RPS15AP27, RP11-46B11.2, RP11-329J18.4, SLC52A3, NOD1, SMARCE1P6, RP5-1166A24.1, TNFRSF14, MCF2L, RP11-758G22.2, RP11-231C14.4, PCED1A,
PAQR6, TARBP1, CDK5RAP3, TSPAN15, ZNF133, MUC20, SLC5A8, CHRNA9, NDRG2, KRTCAP3, MESTP1, NBEAL2, NSUN7, LY6E, NPIPB5, FLOT1, ZFP36L1, CC2D1A, SHC2, CH17-5A7.1, ATP1B1, NOXO1, NEURL3, CERS4, B4GALNT3,
RUSF1, HES4, EBAG9P1, CHKB-CPT1B, CH507-42P11.1, TLE5, RPL31P12, SH3YL1, ZMAT1, TELO2, MAPK8IP3, KDF1, RP11-486O13.3, EVL, CCNL2, AC009506.2, MIDN, MMP15, PATJ, FTH1P19, PIWIL4, PIGQ, CCDC191, TGIF1, RBM47

Transcription factor: ELF3 (E74 like ETS transcription factor 3)
